dna replication factor a complex
Homo sapiens, Harmonizome dataset GO Cellular Component Annotations

A conserved heterotrimeric complex that binds nonspecifically to single-stranded DNA and is required for multiple processes in eukaryotic DNA metabolism, including DNA replication, DNA repair, and recombination. In all eukaryotic organisms examined the complex is composed of subunits of approximately 70, 30, and 14 kDa. (Gene Ontology, GO_0005662)

Link: http://amigo.geneontology.org/amigo/term/GO:0005662
Set type: cellular component
Association: gene-cellular component associations from curated gene annotations
Measurement: association by literature curation

Genes (14):
BCAS2, CDC5L, ERCC5, PLRG1, PRPF19, PURA, PURB, RPA1, RPA2, RPA3, RPA4, SMARCAL1, TONSL, XPA
